Organism: Homo sapiens
Source: miEAA, miRTarBase mature

microRNAs (12):
hsa-miR-181a-5p, hsa-miR-219a-2-3p, hsa-miR-219b-3p, hsa-miR-3156-5p, hsa-miR-3667-3p, hsa-miR-4272, hsa-miR-4680-3p, hsa-miR-4802-3p, hsa-miR-498-5p, hsa-miR-513b-5p, hsa-miR-6715b-3p, hsa-miR-6734-3p

microRNA set: UGT3A1
